disease of mental health
Homo sapiens, Rat Genome Database disease ontology annotations

A disease that involves a psychological or behavioral pattern generally associated with subjective distress or disability that occurs in an individual, and which are not a part of normal development or culture.

Identifier: DOID:150
Synonyms: behavior disorders; Mental Disorder; mental disorders; Psychiatric Diagnosis; severe mental disorder; severe mental disorders
Parent terms: is a brain disease
Child terms with annotated genes: developmental disorder of mental health (2820); sexual health disorder (8); dissociative disorder (1); impulse control disorder (17); personality disorder (15); cognitive disorder (1821); substance-related disorder (784); somatoform disorder (80); sleep disorder (398); eating disorder (24); Schizophrenia Spectrum and Other Psychotic Disorders (515); Elimination Disorders (26); INTELLECTUAL DEVELOPMENTAL DISORDER WITH NEUROPSYCHIATRIC FEATURES (1); DEVELOPMENTAL DELAY, HYPOTONIA, MUSCULOSKELETAL DEFECTS, AND BEHAVIORAL ABNORMALITIES (1); Neurodevelopmental Disorders (3302); Trauma and Stressor Related Disorders (52); Spongiform Encephalopathy with Neuropsychiatric Features (1); DEVELOPMENTAL DELAY, BEHAVIORAL ABNORMALITIES, AND NEUROPSYCHIATRIC DISORDERS (1); Motor Disorders (7); DEVELOPMENTAL DELAY, IMPAIRED SPEECH, AND BEHAVIORAL ABNORMALITIES, WITH OR WITHOUT SEIZURES (3)
Further genes annotated only to more specific terms: 4488
Evidence codes: EXP inferred from experiment; HDA high-throughput direct assay; IAGP association of genotype and phenotype; IDA direct assay; ISO sequence orthology; ISS sequence or structural similarity

Genes annotated directly (21):
- ABCB1 (ATP binding cassette subfamily B member 1): EXP from CTD PMID:17015054
- ARHGAP33 (Rho GTPase activating protein 33): ISO PMID:26839058
- BRD4 (bromodomain containing 4): IAGP from ClinVar PMID:25741868
- CENPA (centromere protein A): HDA PMID:28460084
- CIC (capicua transcriptional repressor): ISS from MouseDO
- CNTF (ciliary neurotrophic factor): IAGP PMID:8834105
- COMT (catechol-O-methyltransferase): EXP from CTD PMID:16780746
- DDC (dopa decarboxylase): EXP from CTD PMID:2969953
- DGCR8 (DGCR8 microprocessor complex subunit): EXP from CTD PMID:18469815
- DTNBP1 (dystrobrevin binding protein 1): EXP from CTD PMID:25298178
- DVL1 (dishevelled segment polarity protein 1): ISO PMID:9298901
- GNPAT (glyceronephosphate O-acyltransferase): ISS from MouseDO
- IFNA2 (interferon alpha 2): EXP from CTD PMID:10715301
- LMX1B (LIM homeobox transcription factor 1 beta): EXP from CTD PMID:20199424
- MAOA (monoamine oxidase A): EXP from CTD PMID:22340208
- NOS1 (nitric oxide synthase 1): EXP from CTD PMID:17426488
- POMC (proopiomelanocortin): EXP from CTD PMID:18056188
- SNRNP70 (small nuclear ribonucleoprotein U1 subunit 70): IDA PMID:22454191
- STX1A (syntaxin 1A): ISS from MouseDO
- TRPC6 (transient receptor potential cation channel subfamily C member 6): EXP from CTD PMID:21059368
- XK (X-linked Kx blood group antigen, Kell and VPS13A binding protein): EXP from CTD PMID:11261514
